microRNA set: EIF3I
Species: Homo sapiens
Database: miEAA, miRTarBase mature

microRNAs (7):
- hsa-miR-222-3p
- hsa-miR-532-3p
- hsa-miR-1303
- hsa-miR-18a-3p
- hsa-miR-193b-3p
- hsa-miR-92a-3p
- hsa-miR-191-5p
